Organism: Homo sapiens
Source: ChEA3 tissue library, retina
Content: genes co-expressed with the factor in samples of this tissue

Co-expressed genes (300):
NCAPG, NEIL3, CENPO, SAPCD2, SKA3, CCDC18, POC1A, TROAP, DTYMK, MND1, TRAIP, CIP2A, GLYCTK, CENPA, CDC25C, NEURL1B, CDCA2, FANCG, DNAJC9, CCNA2, BUB3, RUMY3, TONSL, PBK, CPSF4,
PARPBP, RP11-22B23.1, RUMY1, KIF24, DLGAP5, DDX12P, BUB1, COQ2, CENPU, FBXL6, ADAMTS6, CDK1, IQGAP3, ASPM, NEK2, RASSF1, CCNB1, ATRIP, NCAPD3, NCAPH, MCM7, RUMY4, SPINDOC, YARS2, RP11-424C20.2,
TTK, RPLP0, PRC1, BUB1B, TRIP13, KIF20B, GINS4, NUF2, RUMY2, TRIM59, CHEK1, KIF20A, POLQ, RACGAP1, RFC3, CDKN2C, MASTL, NMU, KRT8P39, MUS81, CHRNA10, EEF1AKMT2, DDX11, CDCA5, KIF14,
CENPW, MCM4, UBE2T, ZWINT, NCAPD2, NDC1, TACC3, SAC3D1, PTTG1, MTG1, RP11-631M6.2, PLK4, CTD-2375G15.1, CKAP2L, C5orf34, POLA2, CDCA8, PDCD11, SGO1, NUP107, PPP1R35, NCAPG2, CTD-2194F4.2, NEMP2, KIFC1,
DDIAS, CENPQ, ANLN, CKS2, CENPK, CCHCR1, ZNF511, FBXO43, KIF18A, POP1, DEPDC1, CDC20, OIP5, DBNL, RPL3P6, TMA16, AC092798.2, H2AX, CDKN3, SMC4, NUDT1, HJURP, CENPH, KIF11, PPP1R14B,
CDCA4, MCMBP, RAD54L, DYNC2I2, SLC22A4, SLC25A15, MAD2L1, CEP55, MKI67, MELK, MAMDC4, ARHGAP11A, RAD51AP1, CKS1B, PIMREG, RP11-274B21.3, GRK6, INCENP, OR7E38P, RUVBL1, CENPE, TEDC1, RPE, KIF23, UHRF1,
ANAPC5, NSUN5P2, TOE1, TEDC2, RPL12P1, KNSTRN, SGO2, USP13, RP11-458D21.5, FJX1, RFC5, NDC80, DBN1, TIGD5, CCNB2, DUSP8P5, RHNO1, SEPTIN14P12, MED22, RPP30, CKAP2, NDOR1, GAS2L3, BIRC5, RECQL4,
CENPN, NUDCD1, TFB1M, CCDC142, MCM2, RP3-461F17.3, GTF3C5, MAGOHB, GLRX3, DTL, PCGF6, MTFR2, METAP1, C1orf74, CPOX, ZNF367, NOP16, DHFR, IER5, TUBA1B, DCLRE1B, ABHD17AP3, LRR1, NSMCE4A, KIF15,
OGFOD2, KNTC1, GBA1LP, CFAP157, EXO1, FADD, TK1, RP11-172F4.2, UBE2C, TMPO, METTL15P1, DSCC1, KIF22, RP11-434D12.1, DIAPH3, FAM216A, RAD18, CATSPERH, H2AZ1, HYI, PRR5L, CDCA7L, HNRNPAB, LRFN4, RP11-113A11.1,
ATPSCKMT, PRIM2, CDK2, PLK1, PUM3, SEC14L1P1, C1orf159, BZW1, ECT2, KIF2C, RNASEH1, SMC2, PHF19, G3BP1, ORC1, HSPD1P11, NUDT13, AURKB, SDHAP2, CNOT9, NEDD1, PIF1, MRPL11, ELP6, SELENOH,
MED30, ATAD2, SYCP3, NUSAP1, KNL1, CAPN10, POLE, RECQL, PCLAF, EXOSC3, GGH, HERC4, RP4-800G7.2, OTUD6B, RP11-29H23.5, GMNN, BORA, CHAC2, STX1A, AC004967.7, RP11-321N4.5, XRCC3, RAN, B4GALT2, POLE3,
SACK1D, FBXO5, VSIG10, ACBD6, CHML, LEMD2, AP1S1, KIF4A, SNAPC4, NPM1P9, CASP6, POLD3, RP11-411B6.6, MRPS16, WDR77, FOXM1, ABCB10, RFC2, NOC3L, TXN, SFR1, CCNE2, FANCI, FEN1, EME1

Transcription factor: MXD3 (MAX dimerization protein 3)
